Toluidine Blue O
Homo sapiens, DSigDB

Evidence: PubChem bioassay activity

Targets (6):
- AHR (aryl hydrocarbon receptor): Potency 4.2163 uM; AhR Potency (uM) 8.41267 uM
- AR (androgen receptor): Potency 4.2163 uM
- CYP19A1 (cytochrome P450 family 19 subfamily A member 1): Potency 5.308 uM
- NFE2L2 (NFE2 like bZIP transcription factor 2): Ratio Potency (uM) 1.74408 uM; Potency 2.113 uM
- NR1H4 (nuclear receptor subfamily 1 group H member 4): Potency 10.5901 uM
- TDP1 (tyrosyl-DNA phosphodiesterase 1): Potency 0.5309 uM; Potency 1.6789 uM
